transaminase activity
Saccharomyces cerevisiae S288C, Gene Ontology annotations

Catalysis of the transfer of an amino group to an acceptor, usually a 2-oxo acid.

Identifier: GO:0008483
Synonyms: aminotransferase activity
Parent terms: is a transferase activity, transferring nitrogenous groups
Child terms with annotated genes: N2-acetyl-L-ornithine:2-oxoglutarate 5-transaminase activity (1); S-adenosyl-L-methionine:8-amino-7-oxononanoate transaminase activity (2); L-ornithine transaminase activity (1); O-phospho-L-serine:2-oxoglutarate transaminase activity (1); L-kynurenine:2-oxoglutarate transaminase activity (2); 4-aminobutyrate:2-oxoglutarate transaminase activity (1); aminodeoxychorismate synthase activity (1); L-2-aminoadipate:2-oxoglutarate transaminase activity (3); amino acid transaminase activity (12)
Aspect: molecular function
Evidence codes: IBA biological aspect of ancestor; IEA electronic annotation

Genes annotated directly (2):
- ARO8 (bifunctional 2-aminoadipate transaminase/aromatic-amino-acid:2-oxoglutarate transaminase): enables, IEA; IBA
- ARO9 (aromatic-amino-acid:2-oxoglutarate transaminase): enables, IEA; IBA

Genes annotated directly: enables, IEA (6):
AAT1 AAT2 ALT2 ARG8 AGX1 ALT1

Further genes annotated to more specific terms (14):
- HIS5 (histidinol-phosphate transaminase)
- BIO6
- BAT2 (branched-chain-amino-acid transaminase BAT2)
- BIO3 (adenosylmethionine-8-amino-7-oxononanoate transaminase)
- YMR085W (uncharacterized protein)
- CAR2 (ornithine-oxo-acid transaminase)
- BAT1 (branched-chain-amino-acid transaminase BAT1)
- BNA3 (kynurenine--oxoglutarate transaminase)
- UGA1 (4-aminobutyrate transaminase)
- YER152C (2-aminoadipate transaminase)
- SER1 (O-phospho-L-serine:2-oxoglutarate transaminase)
- GFA1 (glutamine--fructose-6-phosphate transaminase (isomerizing) GFA1)
- YMR084W (putative glutamine--fructose-6-phosphate transaminase)
- ABZ1 (4-amino-4-deoxychorismate synthase)
